citrulline biosynthesis
Saccharomyces cerevisiae, YeastCyc, ConsensusPathDB

Genes (8):
ARG3 CAR1 CAR2 PRO1 PRO2 PUT1 SNO1 SNZ1
